GOBP_CEREBELLAR_PURKINJE_CELL_LAYER_DEVELOPMENT
Homo sapiens, MSigDB 2026.2.Hs, GO biological process

cerebellar Purkinje cell layer development

Exact source: GO:0021680

Members (15):
AGTPBP1, ATP7A, CEND1, COQ8B, DLL1, FAIM2, FOXP2, HSPA5, KIF14, LHX1, SEZ6, SEZ6L, SEZ6L2, UQCRQ, WHRN
